NACC1 (Homo sapiens): relations recorded in curated interaction databases

NACC1 interacts with BAP1 (BioGRID) [PMID 35446349]; BCL6 (BioGRID) [PMID 19121354]; BCOR (BioGRID) [PMID 19121354]; BRD4 (BioGRID) [PMID 32416067]; BRPF3 (BioGRID) [PMID 31753913]; C8orf33 (IntAct/BioGRID) [PMID 32296183]; CBX3 (BioGRID) [PMID 34079125]; CCNB1 (BioGRID) [PMID 33961781]; CDC45 (BioGRID) [PMID 33961781]; CDC5L (IntAct) [PMID 20467437]; CDK8 (IntAct/BioGRID) [PMID 29568061]; COIL (BioGRID) [PMID 34079125]; CUL3 (BioGRID) [PMID 17699672]; CUL4A (BioGRID) [PMID 17699672]; DDA1 (BioGRID) [PMID 37689310]; DEFB136 (BioGRID) [PMID 33961781]; DUSP13A (BioGRID) [PMID 27432908]; DUSP13B (BioGRID) [PMID 27432908]; EHHADH (IntAct/BioGRID) [PMID 32296183]; ELOA (IntAct/BioGRID) [PMID 32296183]; ENC1 (BioGRID) [PMID 19121354]; ESR1 (BioGRID) [PMID 23403292]; EZH2 (BioGRID) [PMID 27634302]; FOXA1 (IntAct/BioGRID) [PMID 25609649]; FOXA2 (IntAct/BioGRID) [PMID 25609649].
NACC1 interacts with FOXJ2 (IntAct/BioGRID) [PMID 25609649]; FOXP3 (IntAct/BioGRID) [PMID 25609649]; GREM2 (BioGRID) [PMID 33961781]; H3-3A (BioGRID) [PMID 36089195]; H3-3B (BioGRID) [PMID 36089195]; HDAC3 (BioGRID) [PMID 16033423]; HDAC4 (BioGRID) [PMID 16033423, 28319066]; HULC (BioGRID) [PMID 32572027]; IFIH1 (IntAct) [PMID 29251827]; ITLN1 (IntAct/BioGRID) [PMID 26186194, 28514442, 33961781]; KLHL2 (BioGRID) [PMID 19121354]; KPNA3 (BioGRID) [PMID 22665369]; KPNA4 (BioGRID) [PMID 22665369]; LGALS8 (IntAct/BioGRID) [PMID 32296183]; LSM3 (IntAct/BioGRID) [PMID 32296183]; MAP3K5 (IntAct/BioGRID) [PMID 25852190]; MATN4 (IntAct/BioGRID) [PMID 28514442, 33961781]; MAVS (BioGRID) [PMID 31235549]; MRPL43 (IntAct/BioGRID) [PMID 26186194, 28514442, 33961781]; MYC (BioGRID) [PMID 36424410]; NAA40 (BioGRID) [PMID 33916271]; NACC2 (BioGRID) [PMID 33961781]; NDUFC2 (BioGRID) [PMID 33961781]; NR3C1 (BioGRID) [PMID 31182584]; NUP50 (BioGRID) [PMID 34079125].
NACC1 interacts with PFN1 (BioGRID) [PMID 33596420]; PML (BioGRID) [PMID 25891951]; POLR2L (IntAct/BioGRID) [PMID 32296183]; PRKCI (IntAct/BioGRID) [PMID 32296183]; PRKN (BioGRID) [PMID 24231739, 35256949]; PRPF18 (IntAct/BioGRID) [PMID 32296183]; PRPF3 (IntAct/BioGRID) [PMID 32296183]; PSMD7 (BioGRID) [PMID 17699672]; RBPJ (IntAct/BioGRID) [PMID 25609649]; RNF123 (BioGRID) [PMID 29676528]; SENP1 (BioGRID) [PMID 25891951]; SENP2 (BioGRID) [PMID 25891951]; SMG7 (BioGRID) [PMID 29395067]; SNW1 (IntAct) [PMID 20467437]; SOX6 (IntAct/BioGRID) [PMID 35140242]; SP7 (IntAct/BioGRID) [PMID 35140242]; SRP14 (BioGRID) [PMID 33961781]; STRN3 (IntAct/BioGRID) [PMID 24255178]; SUZ12 (BioGRID) [PMID 27634302]; TARDBP (BioGRID) [PMID 23022214]; TBK1 (BioGRID) [PMID 31235549]; TERF2IP (BioGRID) [PMID 34079125]; TIPARP (BioGRID) [PMID 35439318]; TLK2 (IntAct) [PMID 33323470]; TRIM25 (BioGRID) [PMID 29117863].
NACC1 interacts with TRIM67 (BioGRID) [PMID 36215168]; TUBA8 (BioGRID) [PMID 32296183]; UBE2I (BioGRID) [PMID 25891951, 36527749]; UBTFL1 (IntAct/BioGRID) [PMID 32296183]; XPO1 (BioGRID) [PMID 26673895]; ZBTB14 (BioGRID) [PMID 19121354]; ZBTB38 (BioGRID) [PMID 29490077]; ZBTB42 (BioGRID) [PMID 33961781]; ZBTB6 (BioGRID) [PMID 19121354]; ZBTB9 (IntAct/BioGRID) [PMID 28514442, 33961781]; ZNF512B (IntAct/BioGRID) [PMID 32296183]; ZRANB1 (BioGRID) [PMID 35944360].